Organism: Escherichia coli K-12
Source: Gene Ontology annotations
Aspect: cellular component
Evidence codes: IBA biological aspect of ancestor; IDA direct assay; IEA electronic annotation; NAS non-traceable author statement

Genes annotated directly (4):
- gyrA (DNA gyrase subunit A): part of, IBA
- gyrB (DNA gyrase subunit B): part of, IDA PMID:347446; IBA
- parC (DNA topoisomerase IV subunit A): part of, IDA PMID:8227000; NAS PMID:8227000; IBA; IEA
- parE (DNA topoisomerase IV subunit B): part of, NAS PMID:8227000; IBA

GO term: DNA topoisomerase type II (double strand cut, ATP-hydrolyzing) complex
Complex that possesses DNA topoisomerase II (double strand cut, ATP-hydrolyzing) activity.
Identifier: GO:0009330
Parent terms: is a catalytic complex
